Organism: Drosophila melanogaster
Source: FlyEnrichr library KEGG 2019
Set type: genes taking part in a curated pathway

Genes (47):
5PtaseI, CG15743, CG17026, CG17027, CG17028, CG17029, CG17896, CG3632, CG42271, CG6805, CG9389, CG9391, CG9784, EDTP, fab1, FIG4, fwd, Inos, INPP5E, IP3K1, IP3K2, Ipk1, Ipk2, Ipp, Miox,
Mipp1, Mipp2, mtm, Mtmr6, norpA, Ocrl, Pi3K59F, Pi3K68D, Pi3K92E, Pi4KIIalpha, Pi4KIIIalpha, PIP4K, PIP5K59B, Pis, Plc21C, Pten, Sac1, sktl, sl, sp3, Synj, Tpi

Gene set: Inositol phosphate metabolism
